# Abnormality Of The Nares

Organism: Homo sapiens
Source: Harmonizome dataset DisGeNET Gene-Disease Associations
Set type: disease
Association: gene-disease associations curated from genetic association studies
Measurement: genetic association by data aggregation from genome-wide association and other genetic association studies

Abnormality of the nostril. (Human Phenotype Ontology, HP_0005288)

Genes (8):
- UBR1 (ubiquitin protein ligase E3 component n-recognin 1)
- HMGA2 (high mobility group AT-hook 2)
- NAA10 (N-alpha-acetyltransferase 10, NatA catalytic subunit)
- MTM1 (myotubularin 1)
- LEMD3 (LEM domain containing 3)
- KCNQ1 (potassium voltage-gated channel subfamily Q member 1)
- SOX11 (SRY-box transcription factor 11)
- SPART (spartin)

Link: https://www.disgenet.org/browser/0/1/0/C4021637
